Organism: Homo sapiens
Source: Enrichr library lncHUB lncRNA Co-Expression
Set type: genes whose expression correlates most with the named gene across public RNA-seq samples
Resource: https://amp.pharm.mssm.edu/lnchub/

Genes (100):
SFN TMEM154 NECTIN4 AMMECR1 HTR7 ANXA8L1 CMIP SOWAHC PERP PKP3 ITGB4 GSDMB IER5 ZDHHC13 PLEKHN1 EFNB1 S100A12 CLMB OVOL1 GPR87 PPP1R13L LCE3E GRHL3 KRT14 BORA
ZDHHC20 COL17A1 GJB3 LYPD3 SACK1A PTK6 ATP1B3 DUSP7 SIRT7 DSC3 CKAP2 ULBP2 UCHL3 MXD1 TRIM29 UBA6 EVPL CRYBG2 GJB5 KLF5 RNF223 CRCT1 PLEK2 TRPV3 HOXA1
USP31 TNS4 MAPK6 SPRR1B HCAR3 INAVA GRHL1 CEP55 SACK1B SLC38A2 KCTD11 HCAR2 SLC2A1 ITGA6 EPHA2 NDFIP2 TSC22D2 GSDMC S100A11 GJB4 LAD1 CARD17P NECTIN1 TMEM40 ERO1A
STK24 IRF6 ARHGAP23 SACK1H MZT1 ADGRF4 S100A16 RAPGEFL1 PGLYRP3 DSC2 IFNA1 PEDS1 PRRG4 ANXA8 SH2D3A NIPAL1 RHBDL2 SERPINB5 NIPAL4 LAMB3 MEAK7 SLC10A6 SDC1 CAPN1 CLCA2

Gene list: LINC01068
